Organism: Homo sapiens
Source: Harmonizome dataset Reactome Pathways 2024
Set type: pathway
Association: protein-pathway associations from curated pathways
Measurement: association by literature curation

Genes (58):
- SRC (SRC proto-oncogene, non-receptor tyrosine kinase)
- COL5A3 (collagen type V alpha 3 chain)
- COL3A1 (collagen type III alpha 1 chain)
- STAT3 (signal transducer and activator of transcription 3)
- PLCG1 (phospholipase C gamma 1)
- COL2A1 (collagen type II alpha 1 chain)
- HRAS (HRas proto-oncogene, GTPase)
- GRB2 (growth factor receptor bound protein 2)
- COL5A1 (collagen type V alpha 1 chain)
- PIK3R2 (phosphoinositide-3-kinase regulatory subunit 2)
- RASA1 (RAS p21 protein activator 1)
- COL9A1 (collagen type IX alpha 1 chain)
- CRK (CRK proto-oncogene, adaptor protein)
- PDGFC (platelet derived growth factor C)
- STAT1 (signal transducer and activator of transcription 1)
- PLG (plasminogen)
- RAPGEF1 (Rap guanine nucleotide exchange factor 1)
- PTPN12 (protein tyrosine phosphatase non-receptor type 12)
- COL4A5 (collagen type IV alpha 5 chain)
- PDGFD (platelet derived growth factor D)
- COL4A1 (collagen type IV alpha 1 chain)
- STAT5A (signal transducer and activator of transcription 5A)
- THBS1 (thrombospondin 1)
- PIK3CB (phosphatidylinositol-4,5-bisphosphate 3-kinase catalytic subunit beta)
- COL6A6 (collagen type VI alpha 6 chain)
- THBS4 (thrombospondin 4)
- COL9A2 (collagen type IX alpha 2 chain)
- SPP1 (secreted phosphoprotein 1)
- PIK3R1 (phosphoinositide-3-kinase regulatory subunit 1)
- NCK2 (NCK adaptor protein 2)
- COL6A3 (collagen type VI alpha 3 chain)
- COL4A2 (collagen type IV alpha 2 chain)
- THBS2 (thrombospondin 2)
- PLAT (plasminogen activator, tissue type)
- NCK1 (NCK adaptor protein 1)
- PTPN11 (protein tyrosine phosphatase non-receptor type 11)
- SOS1 (SOS Ras/Rac guanine nucleotide exchange factor 1)
- STAT6 (signal transducer and activator of transcription 6)
- STAT5B (signal transducer and activator of transcription 5B)
- COL9A3 (collagen type IX alpha 3 chain)
- THBS3 (thrombospondin 3)
- BCAR1 (BCAR1 scaffold protein, Cas family member)
- COL6A1 (collagen type VI alpha 1 chain)
- PDGFB (platelet derived growth factor subunit B)
- COL5A2 (collagen type V alpha 2 chain)
- CRKL (CRK like proto-oncogene, adaptor protein)
- GRB7 (growth factor receptor bound protein 7)
- KRAS (KRas proto-oncogene, GTPase)
- COL6A2 (collagen type VI alpha 2 chain)
- NRAS (NRAS proto-oncogene, GTPase)
- COL4A4 (collagen type IV alpha 4 chain)
- PDGFRB (platelet derived growth factor receptor beta)
- PDGFRA (platelet derived growth factor receptor alpha)
- COL4A3 (collagen type IV alpha 3 chain)
- PDGFA (platelet derived growth factor subunit A)
- FURIN (furin, paired basic amino acid cleaving enzyme)
- COL6A5 (collagen type VI alpha 5 chain)
- PIK3CA (phosphatidylinositol-4,5-bisphosphate 3-kinase catalytic subunit alpha)

Gene list: Signaling by PDGF
Link: https://reactome.org/PathwayBrowser/#/R-HSA-186797
